Organism: Drosophila melanogaster
Source: FlyEnrichr library GO Biological Process 2018
Set type: genes annotated to a Gene Ontology biological process

Genes (33):
- Acat1 (Acetyl-CoA acetyltransferase 1)
- AcCoAS (Acetyl Coenzyme A synthase)
- Acsf2 (Acyl-CoA synthetase family member 2)
- Acsf3 (Acyl-CoA synthetase family member 3)
- Acsl (Acyl-CoA synthetase long-chain)
- Acsx1L (Acyl-CoA synthetase X1 L)
- Acsx1R (Acyl-CoA synthetase X1 R)
- Acsx2 (Acyl-CoA synthetase X2)
- Acsx3 (Acyl-CoA synthetase X3)
- Acsx4 (Acyl-CoA synthetase X4)
- AsnS (Asparagine synthetase)
- ATPCL (ATP citrate lyase)
- beg (bad egg)
- bgm (bubblegum)
- CG12229 (uncharacterized protein)
- CG17486 (uncharacterized protein)
- CG17999 (uncharacterized protein)
- CG3961 (uncharacterized protein)
- CG4563 (uncharacterized protein)
- CG4830 (uncharacterized protein)
- CG5568 (uncharacterized protein)
- CG6178 (uncharacterized protein)
- CG6432 (uncharacterized protein)
- CG8834 (uncharacterized protein)
- CG9993 (uncharacterized protein)
- e (ebony)
- Fatp1 (Fatty acid transport protein 1)
- Fatp2 (Fatty acid transport protein 2)
- Fatp3 (Fatty acid transport protein 3)
- Gad1 (Glutamic acid decarboxylase 1)
- hll (heimdall)
- ND-ACP (NADH dehydrogenase (ubiquinone) acyl carrier protein)
- SREBP (Sterol regulatory element binding protein)

Set: monocarboxylic acid biosynthetic process (GO:0072330)
